Organism: Saccharomyces cerevisiae S288C
Source: Gene Ontology annotations
Aspect: biological process
Evidence codes: IBA biological aspect of ancestor; IEA electronic annotation

Genes annotated directly (5):
- SLN1 (histidine kinase): involved in, IEA; IBA
- YPD1 (Ypd1p): involved in, IEA; IBA
- SKN7 (kinase-regulated stress-responsive transcription factor SKN7): involved in, IEA
- RIM15 (protein kinase RIM15): involved in, IEA
- SSK1 (mitogen-activated protein kinase kinase kinase SSK1): involved in, IEA

Further genes annotated to more specific terms (1):
SSK2

GO term: phosphorelay signal transduction system
A conserved series of molecular signals found in prokaryotes and eukaryotes; involves autophosphorylation of a histidine kinase and the transfer of the phosphate group to an aspartate that then acts as a phospho-donor to response regulator proteins.
Identifier: GO:0000160
Synonyms: histidyl-aspartyl phosphorelay
Parent terms: is a intracellular signal transduction
Child terms with annotated genes: osmosensory signaling via phosphorelay pathway (4)
